Organism: Homo sapiens
Source: Enrichr library Virus-Host PPI P-HIPSTer 2020
Set type: human proteins that interact, or are predicted to interact, with a virus or viral protein
Resource: http://phipster.org/

Genes (33):
RAD23B, ESR1, ACTN4, STAT3, CDK2, UBC, HSPA4, BAG3, RBL2, APP, BRCA1, SUMO2, EZR, ALB, ACTN1, CD8A, PEX3, ATM, HBM, MSN, NPM1, CUL1, RB1, TP53, CTNNB1,
SF3A1, SKP1, CUL3, DHX9, ATP1B1, EGFR, YWHAQ, GRB2

Set: Coxsackievirus A8 3D protein
